Gene list: histone ubiquitination
Species: Homo sapiens
Database: Harmonizome dataset GO Biological Process Annotations 2015
Description: The modification of histones by addition of ubiquitin groups. (Gene Ontology, GO_0016574)
Link: http://amigo.geneontology.org/amigo/term/GO:0016574
Set type: biological process

Genes (34):
- UBE2B (ubiquitin conjugating enzyme E2 B)
- CDC73 (cell division cycle 73)
- RNF40 (ring finger protein 40)
- RYBP (RING1 and YY1 binding protein)
- RING1 (ring finger protein 1)
- UBE2A (ubiquitin conjugating enzyme E2 A)
- PHC1 (polyhomeotic homolog 1)
- RAG1 (recombination activating 1)
- RNF168 (ring finger protein 168)
- RNF20 (ring finger protein 20)
- DDB1 (damage specific DNA binding protein 1)
- UHRF1 (ubiquitin like with PHD and ring finger domains 1)
- USP22 (ubiquitin specific peptidase 22)
- PCGF1 (polycomb group ring finger 1)
- LEO1 (LEO1 component of Paf1/RNA polymerase II complex)
- CTR9 (CTR9 component of Paf1/RNA polymerase II complex)
- UBR2 (ubiquitin protein ligase E3 component n-recognin 2)
- BCOR (BCL6 corepressor)
- TRIM37 (tripartite motif containing 37)
- KDM2B (lysine demethylase 2B)
- SKP1 (S-phase kinase associated protein 1)
- CUL4B (cullin 4B)
- HUWE1 (HECT, UBA and WWE domain containing E3 ubiquitin protein ligase 1)
- RNF2 (ring finger protein 2)
- CBX8 (chromobox 8)
- WAC (WW domain containing adaptor with coiled-coil)
- DTX3L (deltex E3 ubiquitin ligase 3L)
- UBE2U (ubiquitin conjugating enzyme E2 U)
- SUZ12 (SUZ12 polycomb repressive complex 2 subunit)
- UBE2N (ubiquitin conjugating enzyme E2 N)
- PAF1 (PAF1 component of Paf1/RNA polymerase II complex)
- UBE2E1 (ubiquitin conjugating enzyme E2 E1)
- DDB2 (damage specific DNA binding protein 2)
- RNF8 (ring finger protein 8)
